# developmental and epileptic encephalopathy 8

Organism: Danio rerio
Source: Alliance of Genome Resources disease annotations
Evidence codes: IEA electronic annotation

A developmental and epileptic encephalopathy characterized by seizures with onset before 2 years of age, severe developmental delay, and in some patients hyperekplexia that has material basis in X-linked recessive inheritance of a mutation in the ARHGEF9 gene on chromosome Xq22.1.

Associated genes (2):
- arhgef9a (Cdc42 guanine nucleotide exchange factor 9a): implicated via orthology, IEA based on ARHGEF9 (Hsa), Arhgef9 (Mmu)
- arhgef9b (Cdc42 guanine nucleotide exchange factor 9b): implicated via orthology, IEA based on ARHGEF9 (Hsa), Arhgef9 (Mmu)

Identifier: DOID:0080215
Synonyms: ARHGEF9-RELATED CONDITION; DEE8; early infantile epileptic encephalopathy 8; EIEE8; hyperekplexia and epilepsy
Parent terms: is a early infantile epileptic encephalopathy; is a hyperekplexia; is a X-linked recessive disease; is a developmental and epileptic encephalopathy
